alopecia universalis congenita
Homo sapiens, GenCC gene-disease validity submissions

Identifier: MONDO:0008757

Genes (1):
- HR (HR lysine demethylase and nuclear receptor corepressor): supportive (autosomal recessive, Orphanet) PMID:9445480; moderate (autosomal recessive, G2P) PMID:9758627 PMID:10777357; strong (autosomal recessive, PanelApp Australia)
